MPT_ABNORMAL_TUMOR_PATHOLOGY
Mus musculus, MSigDB 2026.2.Mm, tumour phenotype ontology

any changes associated with the chemistry, immunohistology, cellular alterations or environmental interactions of tumors compared to the expected state

Exact source: MP:0010639

Members (170):
Hdac11, Sell, Ptger2, Klf10, Wdfy4, Klhl22, Acot12, Arhgef4, Ighg2c, Anxa1, Adam15, Muc1, Lats1, Gzmb, Plau, Rhoj, Cd96, Stat1, Cygb, Ppargc1a, Msh2, Ifng, Peak1, Pgf, Plk3,
Mgat5, Fos, Tpx2, Stat6, Cda, Idh2, Stard13, Il22ra2, Hcst, Msi2, Gpnmb, Mcm3, Itgal, Fkbpl, Plcl1, Rb1, Ar, Sf1, Pdcd1, Il5, Apc, Qpctl, Mmp9, Cxcl16, Mki67,
Postn, Lrg1, Ptger1, Tnfrsf10b, Pld1, Itgb3, Paqr3, Fut7, Gzma, Ifnb1, Ifngr1, S1pr2, Cd44, Msmb, Il6ra, Ralgds, Hic1, Gpr68, H19, Rnf19b, Jam3, Tom1l2, Pdcd1lg2, Bub1b, Cybb,
Gt(ROSA)26Sor, Hmgn1, Mir21a, Atf3, 5730403I07Rik, Tsc1, Cst3, Smad3, Tnfsf10, Cd160, Stab2, Htatip2, Fgl1, Epha2, Nbeal2, Ccdc80, Jcad, Lag3, A4gnt, Cav2, Pten, Prdx1, Kif15, Hprt1, Fzr1,
Icam1, Layn, Mmrn2, Nf2, Adgrl4, Trp53, Itgb3bp, Adamts12, Arl6ip5, Ace, Esm1, Mir122, Apobec3, Hpcal1, Fbln5, Tnfrsf1a, Ptp4a3, Mmp2, Arhgap18, Cdkn1a, Ccr2, Vegfd, Dock4, E2f1, Ccm2l,
Cd82, Ticam1, Loxl2, B4galt3, Skil, Fasl, Id1, Map3k8, Aggf1, Adam9, Nr4a1, Braf, Il5ra, Sparc, Cxcr2, Ets2, Cd226, Tmem219, Lep, Nrp1, Il12rb2, Bccip, Plg, Rras, Dnajc27,
Lyg1, Gpr4, Kit, B3gnt6, Il1a, Atf2, Cd248, Ifnar1, Trim27, Antxr1, H2ax, Tgm2, Prf1, Stag1, Il1b, Myct1, Lepr, Lyst, Cdkn2a, Tnk2
